ubiquitin-like protein transferase activity
Candida albicans SC5314, Gene Ontology annotations

Catalysis of the transfer of a ubiquitin-like from one protein to another via the reaction X-ULP + Y = Y-ULP + X, where both X-ULP and Y-ULP are covalent linkages. ULP represents a ubiquitin-like protein.

Identifier: GO:0019787
Synonyms: small conjugating protein transferase activity
Parent terms: is a aminoacyltransferase activity; is a catalytic activity, acting on a protein
Child terms with annotated genes: ubiquitin-protein transferase activity (67); NEDD8 transferase activity (1); SUMO transferase activity (5); ubiquitin-like protein conjugating enzyme activity (13); ubiquitin-like protein ligase activity (52)
Aspect: molecular function
Evidence codes: IBA biological aspect of ancestor; IEA electronic annotation

Genes annotated directly (2):
- CAALFM_C100860WA (uncharacterized protein): enables, IEA
- CAALFM_C302930WA (uncharacterized protein): enables, IEA; IBA

Further genes annotated to more specific terms (75):
- PEX12 (ubiquitin-protein ligase peroxin 12)
- CAALFM_C206120CA (putative polyadenylation protein)
- CAALFM_C304790WA (RBR-type E3 ubiquitin transferase)
- CAALFM_C601620WA (uncharacterized protein)
- TRY3 (Try3p)
- BUL1 (Bul1p)
- HRT1 (SCF ubiquitin ligase complex subunit)
- CAALFM_CR10610CA (anaphase promoting complex subunit 11)
- UBC4 (E2 ubiquitin-conjugating protein)
- HRD1
- DOA10
- SIZ1 (SUMO ligase)
- UBC9
- CAALFM_C104560WA (ubiquitin-protein ligase)
- CAALFM_C400470CA (uncharacterized protein)
- CAALFM_C300520WA (NEDD8-conjugating protein)
- CAALFM_C114170WA (E3 ubiquitin-protein ligase)
- CAALFM_C304420WA (putative E3 ubiquitin-protein ligase)
- NOT4 (CCR4-NOT core ubiquitin-protein ligase subunit)
- ATG12
- CAALFM_C200280CA (U2-type spliceosomal complex subunit)
- CAALFM_C100530CA (uncharacterized protein)
- CAALFM_CR05540CA (uncharacterized protein)
- CAALFM_C600260WA (ubiquitin-conjugating protein)
- CDC53 (cullin)
- CAALFM_CR08650CA (putative ubiquitin-protein ligase)
- CDC34 (SCF E2 ubiquitin-protein ligase catalytic subunit)
- UBC13
- CAALFM_C604050WA (uncharacterized protein)
- BRE1 (E3 ubiquitin-protein ligase)
- CAALFM_C205900WA (SUMO ligase)
- PEX2 (ubiquitin-protein ligase peroxin 2)
- RAD6 (E2 ubiquitin-conjugating protein)
- PEX4 (E2 ubiquitin-protein ligase peroxin 4)
- CAALFM_C200350WA (DNA helicase)
- UBC15 (Ubc15p)
- HEX3 (SUMO-targeted ubiquitin ligase complex subunit)
- RSP5 (NEDD4 family E3 ubiquitin-protein ligase)
- CAALFM_C306560WA (glucose-induced degradation complex subunit)
- ATS1 (Ats1p)
- FGR3 (Fgr3p)
- CDC4 (SCF ubiquitin ligase complex subunit)
- RAD18 (E3 ubiquitin-protein ligase)
- CAALFM_C401560CA (ubiquitin-ubiquitin ligase)
- CAALFM_C604470CA (ubiquitin-protein ligase)
- CAALFM_C601350WA (E3 ubiquitin-protein ligase)
- MMS2
- ATG5
- CAALFM_CR09750CA (phosphatidylinositol-3-phosphate-binding ubiquitin-protein ligase)
- CAALFM_C100540CA (uncharacterized protein)
- MMS21 (SUMO ligase)
- UBC7
- UBC8 (E2 ubiquitin-conjugating protein)
- CAALFM_C307380WA (uncharacterized protein)
- UBR1 (E3 ubiquitin-protein ligase)
- CAALFM_C206780CA (ubiquitin-protein ligase)
- CAALFM_C300940WA (ubiquitin-protein ligase)
- CAALFM_C400500WA (ubiquitin-ubiquitin ligase)
- CAALFM_CR04350CA (uncharacterized protein)
- CAALFM_CR01170WA (putative ubiquitin-protein ligase)
- BUL4 (Bul4p)
- CAALFM_C405740CA (DNA-binding E3 ubiquitin-protein ligase)
- CAALFM_C604280WA (E2 ubiquitin-conjugating protein)
- TOM1 (E3 ubiquitin-protein ligase)
- CAALFM_C305680WA (E2 ubiquitin-conjugating protein)
- CAALFM_C202520WA (uncharacterized protein)
- CAALFM_C402960WA (putative ubiquitin-protein ligase)
- PRP19
- CAALFM_C305850WA (glucose-induced degradation complex subunit)
- CAALFM_C405250WA (uncharacterized protein)
- CAALFM_C304970CA (ubiquitin-ubiquitin ligase)
- CAALFM_C302410CA (ubiquitin-protein ligase)
- CAALFM_C306040WA (uncharacterized protein)
- CAALFM_C401290WA (uncharacterized protein)
- CAALFM_C504790CA (uncharacterized protein)
